Organism: Homo sapiens
Source: Enrichr library PheWeb 2019
Set type: genes mapped to variants associated with a trait
Resource: http://pheweb.sph.umich.edu/

Genes (30):
- CCDC102A (coiled-coil domain containing 102A)
- TCF4 (transcription factor 4)
- ZNF282 (zinc finger protein 282)
- SPTLC3 (serine palmitoyltransferase long chain base subunit 3)
- GLS (glutaminase)
- CYLC2 (cylicin 2)
- PTPRC (protein tyrosine phosphatase receptor type C)
- CCL17 (C-C motif chemokine ligand 17)
- NRXN3 (neurexin 3)
- MTHFD1L (methylenetetrahydrofolate dehydrogenase (NADP+ dependent) 1 like)
- LINGO2 (leucine rich repeat and Ig domain containing 2)
- FAT1 (FAT atypical cadherin 1)
- ABCA3 (ATP binding cassette subfamily A member 3)
- STAG1 (STAG1 cohesin complex component)
- STAT1 (signal transducer and activator of transcription 1)
- PER1 (period circadian regulator 1)
- ATP6V1G3 (ATPase H+ transporting V1 subunit G3)
- RP11-1070N10.3
- CCNF (cyclin F)
- AVPR1A (arginine vasopressin receptor 1A)
- OPRM1 (opioid receptor mu 1)
- TAF1B (TATA-box binding protein associated factor, RNA polymerase I subunit B)
- HACE1 (HECT domain and ankyrin repeat containing E3 ubiquitin protein ligase 1)
- ANKRD34C (ankyrin repeat domain 34C)
- BANP (BTG3 associated nuclear protein)
- PKDCC (protein kinase domain containing, cytoplasmic)
- ZFP42 (ZFP42 zinc finger protein)
- CDH2 (cadherin 2)
- PTCHD4 (patched domain containing 4)
- SHISAL1 (shisa like 1)

Gene list: Other abnormal blood chemistry
